tachykinin receptor signaling pathway
Caenorhabditis elegans, Gene Ontology annotations

A G protein-coupled receptor signaling pathway initiated by tachykinin binding to its receptor on the surface of a target cell, and ending with the regulation of a downstream cellular process. Tachykinin is a short peptide with the terminal sequence (Phe-X-Gly-Leu-Met-NH2).

Identifier: GO:0007217
Synonyms: tachykinin signalling pathway
Parent terms: is a G protein-coupled receptor signaling pathway
Aspect: biological process
Evidence codes: IEA electronic annotation

Genes annotated directly (2):
- tkr-1 (putative G-protein coupled receptor tkr-1): involved in, IEA
- tkr-2 (G-protein coupled receptors family 1 profile domain-containing protein): involved in, IEA
